Organism: Canis lupus familiaris
Source: Gene Ontology annotations
Aspect: molecular function
Evidence codes: IEA electronic annotation

Genes annotated directly (1):
- UBA6: enables, IEA

GO term: FAT10 activating enzyme activity
Catalysis of the activation of the small ubiquitin-related modifier FAT10, through the formation of an ATP-dependent high-energy thiolester bond.
Identifier: GO:0019780
Parent terms: is a ubiquitin-like modifier activating enzyme activity
